# autosomal recessive osteopetrosis 2

Organism: Homo sapiens
Source: Alliance of Genome Resources disease annotations
Evidence codes: IAGP association of genotype and phenotype; IEA electronic annotation

An osteopetrosis characterized by autosomal recessive inheritance that has material basis in homozygous mutation in the TNFSF11 gene on chromosome 13q14.

Associated genes (1):
- TNFSF11 (TNF superfamily member 11): implicated via orthology, IEA based on Tnfsf11 (Mmu) | implicated, IAGP

Identifier: DOID:0110943
Synonyms: mild autosomal recessive form of osteopetrosis; OPTB2; osteoclast-poor osteopetrosis; osteopetrosis, mild autosomal recessive form; TNFSF11-RELATED CONDITION
Parent terms: is a autosomal recessive disease; is a osteopetrosis
